Organism: Schizosaccharomyces pombe
Source: PomBase single-locus phenotype annotations

Genes whose perturbation gives this phenotype (334):
- ace2: ace2delta (deletion, cell growth assay) PMID:37787768
- ach1 (acetyl-CoA hydrolase): ach1delta (deletion, cell growth assay) PMID:37787768
- ade10 (bifunctional IMP cyclohydrolase/phosphoribosylaminoimidazolecarboxamideformyltransferase): ade10delta (deletion, cell growth assay) PMID:37787768
- ade4: ade4delta (deletion, cell growth assay) PMID:37787768
- ade7 (phosphoribosylaminoimidazolesuccinocarboxamide synthase): ade7delta (deletion, cell growth assay) PMID:37787768
- ade9: ade9delta (deletion, cell growth assay) PMID:37787768
- agl1: agl1delta (deletion, cell growth assay) PMID:37787768
- aim22: aim22delta (deletion, cell growth assay) PMID:37787768
- alg6 (glucosyltransferase Alg6): alg6delta (deletion, cell growth assay) PMID:37787768
- alm1: alm1delta (deletion, cell growth assay) PMID:37787768
- amk2: amk2delta (deletion, cell growth assay) PMID:37787768
- ani1: ani1delta (deletion, cell growth assay) PMID:37787768
- apl4: apl4delta (deletion, cell growth assay) PMID:37787768
- arg5: arg5delta (deletion, cell growth assay) PMID:37787768
- arp5: arp5delta (deletion, cell growth assay) PMID:37787768
- arp8: arp8delta (deletion, cell growth assay) PMID:37787768
- ash2: ash2delta (deletion, cell growth assay) PMID:37787768
- asl1: asl1delta (deletion, cell growth assay) PMID:37787768
- atf31: atf31delta (deletion, cell growth assay) PMID:37787768
- atg24: atg24delta (deletion, cell growth assay) PMID:37787768
- atg43: atg43delta (deletion, cell growth assay) PMID:37787768
- ath1: ath1delta (deletion, cell growth assay) PMID:37787768
- atp11: atp11delta (deletion, cell growth assay) PMID:37787768
- atp16: atp16delta (deletion, cell growth assay) PMID:37787768
- atp19: atp19delta (deletion, cell growth assay) PMID:37787768
- atp2: atp2delta (deletion, cell growth assay) PMID:37787768
- atp20 (F0-ATPase subunit G): atp20delta (deletion, cell growth assay) PMID:37787768
- atp4: atp4delta (deletion, cell growth assay) PMID:37787768
- atp7: atp7delta (deletion, cell growth assay) PMID:37787768
- bcs1: bcs1delta (deletion, cell growth assay) PMID:37787768
- bdc1: bdc1delta (deletion, cell growth assay) PMID:37787768
- bdf1: bdf1delta (deletion, cell growth assay) PMID:37787768
- bot1: bot1delta (deletion, cell growth assay) PMID:37787768
- caa1: caa1delta (deletion, cell growth assay) PMID:37787768
- caf1: caf1delta (deletion, cell growth assay) PMID:37787768
- cbf11: cbf11delta (deletion, cell growth assay) PMID:37787768
- cbp3: cbp3delta (deletion, cell growth assay) PMID:37787768
- cbp8: cbp8delta (deletion, cell growth assay) PMID:37787768
- ccc2: ccc2delta (deletion, cell growth assay) PMID:37787768
- chl1: chl1delta (deletion, cell growth assay) PMID:37787768
- cho2: cho2delta (deletion, cell growth assay) PMID:37787768
- ckb2: ckb2delta (deletion, cell growth assay) PMID:37787768
- ckk2: ckk2delta (deletion, cell growth assay) PMID:37787768
- cmc2: cmc1delta (deletion, cell growth assay) PMID:37787768
- coa1: coa1delta (deletion, cell growth assay) PMID:37787768
- coa3: coa3delta (deletion, cell growth assay) PMID:37787768
- coa5: coa5delta (deletion, cell growth assay) PMID:37787768
- coa6: coa6delta (deletion, cell growth assay) PMID:37787768
- coq10: coq10delta (deletion, cell growth assay) PMID:37787768
- coq4: coq4delta (deletion, cell growth assay) PMID:37787768
- cor1: cor1delta (deletion, cell growth assay) PMID:37787768
- cox12: cox12delta (deletion, cell growth assay) PMID:37787768
- cox16: cox16delta (deletion, cell growth assay) PMID:37787768
- cox18: cox18delta (deletion, cell growth assay) PMID:37787768
- cox5: cox5delta (deletion, cell growth assay) PMID:37787768
- csn2: csn2delta (deletion, cell growth assay) PMID:37787768
- csx1 (RNA-binding protein Csx1): csx1delta (deletion, cell growth assay) PMID:37787768
- ctp1: ctp1delta (deletion, cell growth assay) PMID:37787768
- cuf1: cuf1delta (deletion, cell growth assay) PMID:37787768
- cul4: cul4delta (deletion, cell growth assay) PMID:37787768
- cwf29 (RNA-binding protein Cwf29): cwf29delta (deletion, cell growth assay) PMID:37787768
- cyc1: cyc1delta (deletion, cell growth assay) PMID:37787768
- cyc2: cyc2delta (deletion, cell growth assay) PMID:37787768
- dbp3: dbp3delta (deletion, cell growth assay) PMID:37787768
- dbp7 (ATP-dependent RNA helicase Dbp7): dbp7delta (deletion, cell growth assay) PMID:37787768
- ddb1: ddb1delta (deletion, cell growth assay) PMID:37787768
- deg1: deg1delta (deletion, cell growth assay) PMID:37787768
- dep1: dep1delta (deletion, cell growth assay) PMID:37787768
- dhm1 (ankyrin repeat-containing protein): dhm1delta (deletion, cell growth assay) PMID:37787768
- dia4 (serine--tRNA (Ser) ligase): dia4delta (deletion, cell growth assay) PMID:37787768
- did4: did4delta (deletion, cell growth assay) PMID:37787768
- dip1: dip1delta (deletion, cell growth assay) PMID:37787768
- dnf2: dnf2delta (deletion, cell growth assay) PMID:37787768
- dss1: dss1delta (deletion, cell growth assay) PMID:37787768
- duc1: duc1delta (deletion, cell growth assay) PMID:37787768
- duf89: duf89delta (deletion, cell growth assay) PMID:37787768
- eaf7: eaf7delta (deletion, cell growth assay) PMID:37787768
- efc25: efc25delta (deletion, cell growth assay) PMID:37787768
- elf1: elf1delta (deletion, cell growth assay) PMID:37787768
- elp2: elp2delta (deletion, cell growth assay) PMID:37787768
- elp3: elp3delta (deletion, cell growth assay) PMID:37787768
- elp4: elp4delta (deletion, cell growth assay) PMID:37787768
- emc6: emc6delta (deletion, cell growth assay) PMID:37787768
- emc7: emc7delta (deletion, cell growth assay) PMID:37787768
- eme1: eme1delta (deletion, cell growth assay) PMID:37787768
- emi5: sdh5delta (deletion, cell growth assay) PMID:37787768
- erd2: erd2delta (deletion, cell growth assay) PMID:37787768
- erf2 (palmitoyltransferase Erf2): erf2delta (deletion, cell growth assay) PMID:37787768
- flx1: flx1delta (deletion, cell growth assay) PMID:37787768
- fma1: fma1delta (deletion, cell growth assay) PMID:37787768
- fmc1: fmc1delta (deletion, cell growth assay) PMID:37787768
- fmt1: fmt1delta (deletion, cell growth assay) PMID:37787768
- frp1: frp1delta (deletion, cell growth assay) PMID:37787768
- fsf1: fsf1delta (deletion, cell growth assay) PMID:37787768
- ftp105: hid1delta (deletion, cell growth assay) PMID:37787768
- gap1: gap1delta (deletion, cell growth assay) PMID:37787768
- gep3: gep3delta (deletion, cell growth assay) PMID:37787768
- ght5: ght5delta (deletion, cell growth assay) PMID:37787768
- ght8: ght8delta (deletion, cell growth assay) PMID:37787768
- grx5: grx5delta (deletion, cell growth assay) PMID:37787768
- gsa1: gsa1delta (deletion, cell growth assay) PMID:37787768
- gsk31: gsk31delta (deletion, cell growth assay) PMID:37787768
- guf1: guf1delta (deletion, cell growth assay) PMID:37787768
- hht2: hht2delta (deletion, cell growth assay) PMID:37787768
- his1: his1delta (deletion, cell growth assay) PMID:37787768
- his5: his5delta (deletion, cell growth assay) PMID:37787768
- hmt2: hmt2delta (deletion, cell growth assay) PMID:37787768
- hus5: hus5delta (deletion, cell growth assay) PMID:37787768
- idh1: idh1delta (deletion, cell growth assay) PMID:37787768
- ilv1: ilv1delta (deletion, cell growth assay) PMID:37787768
- ilv5: ilv5delta (deletion, cell growth assay) PMID:37787768
- ime4: ime4delta (deletion, cell growth assay) PMID:37787768
- img2 (mitochondrial 54S ribosomal protein mL49): img2delta (deletion, cell growth assay) PMID:37787768
- imp2: imp2delta (deletion, cell growth assay) PMID:37787768
- inh1: inh1delta (deletion, cell growth assay) PMID:37787768
- ips1: ips1delta (deletion, cell growth assay) PMID:37787768
- isp6 (vacuolar serine protease Isp6): isp6delta (deletion, cell growth assay) PMID:37787768
- itt1: itt1delta (deletion, cell growth assay) PMID:37787768
- kgd1 (alpha-ketoglutarate dehydrogenase): kgd1delta (deletion, cell growth assay) PMID:37787768
- kgd2: kgd2delta (deletion, cell growth assay) PMID:37787768
- kri1: kri1delta (deletion, cell growth assay) PMID:37787768
- leu1: leu1delta (deletion, cell growth assay) PMID:37787768
- liz1: liz1delta (deletion, cell growth assay) PMID:37787768
- lon1: lon1delta (deletion, cell growth assay) PMID:37787768
- lsc1: lsc1delta (deletion, cell growth assay) PMID:37787768
- lsg1: lsg1delta (deletion, cell growth assay) PMID:37787768
- lsm1: lsm1delta (deletion, cell growth assay) PMID:37787768
- lys1: lys1delta (deletion, cell growth assay) PMID:37787768
- lys2: lys2delta (deletion, cell growth assay) PMID:37787768
- mag2: mag2delta (deletion, cell growth assay) PMID:37787768
- mef2: gfm2delta (deletion, cell growth assay) PMID:37787768
- met14: met14delta (deletion, cell growth assay) PMID:37787768
- meu10: meu10delta (deletion, cell growth assay) PMID:37787768
- meu22: meu22delta (deletion, cell growth assay) PMID:37787768
- meu29: meu29delta (deletion, cell growth assay) PMID:37787768
- mga2: mga2delta (deletion, cell growth assay) PMID:37787768
- mhf2: mhf2delta (deletion, cell growth assay) PMID:37787768
- mic10: mic10delta (deletion, cell growth assay) PMID:37787768
- mic19: mic19delta (deletion, cell growth assay) PMID:37787768
- mic26: mic26delta (deletion, cell growth assay) PMID:37787768
- mic60: mic60delta (deletion, cell growth assay) PMID:37787768
- mid1: mid1delta (deletion, cell growth assay) PMID:37787768
- mik1: mik1delta (deletion, cell growth assay) PMID:37787768
- mix17: mix17delta (deletion, cell growth assay) PMID:37787768
- mmp2: mmp2delta (deletion, cell growth assay) PMID:37787768
- mni1: mni1delta (deletion, cell growth assay) PMID:37787768
- mpc2: mpc2delta (deletion, cell growth assay) PMID:37787768
- mpr1 (histidine-containing response regulator phosphotransferase Mpr1): mpr1delta (deletion, cell growth assay) PMID:37787768
- mrf1: mrf1delta (deletion, cell growth assay) PMID:37787768
- mrh5: mrh5delta (deletion, cell growth assay) PMID:37787768
- mrpl1: mrpl1delta (deletion, cell growth assay) PMID:37787768
- mrpl39: mrpl39delta (deletion, cell growth assay) PMID:37787768
- mrpl50: mrpl50delta (deletion, cell growth assay) PMID:37787768
- mrs2: mrs2delta (deletion, cell growth assay) PMID:37787768
- msh6: msh6delta (deletion, cell growth assay) PMID:37787768
- mss1: mss1delta (deletion, cell growth assay) PMID:37787768
- mtg1: mtg1delta (deletion, cell growth assay) PMID:37787768
- mtq2: mtq2delta (deletion, cell growth assay) PMID:37787768
- mug103: mug103delta (deletion, cell growth assay) PMID:37787768
- mug178 (mitochondrial 37S ribosomal protein bS1m): mug178delta (deletion, cell growth assay) PMID:37787768
- mug184: mug184delta (deletion, cell growth assay) PMID:37787768
- mug8: mug8delta (deletion, cell growth assay) PMID:37787768
- mus7: mus7delta (deletion, cell growth assay) PMID:37787768
- myo1: myo1delta (deletion, cell growth assay) PMID:37787768
- myp2: myp2delta (deletion, cell growth assay) PMID:37787768
- naa20: naa20delta (deletion, cell growth assay) PMID:37787768
- nde1: nde1delta (deletion, cell growth assay) PMID:37787768
- new25: new25delta (deletion, cell growth assay) PMID:37787768
- ngg1: ngg1delta (deletion, cell growth assay) PMID:37787768
- nop52: nop52delta (deletion, cell growth assay) PMID:37787768
- nrm1: nrm1delta (deletion, cell growth assay) PMID:37787768
- oct1: oct1delta (deletion, cell growth assay) PMID:37787768
- oga1: oga1delta (deletion, cell growth assay) PMID:37787768
- ogm1: ogm1delta (deletion, cell growth assay) PMID:37787768
- omh6: omh6delta (deletion, cell growth assay) PMID:37787768
- otu2: otu2delta (deletion, cell growth assay) PMID:37787768
- pas4: pas4delta (deletion, cell growth assay) PMID:37787768
- pcc1: pcc1delta (deletion, cell growth assay) PMID:37787768
- pet1: pet1delta (deletion, cell growth assay) PMID:37787768
- pet801: pet801delta (deletion, cell growth assay) PMID:37787768
- pex1: pex1delta (deletion, cell growth assay) PMID:37787768
- pex12: pex12delta (deletion, cell growth assay) PMID:37787768
- pex13 (peroxin 13): pex13delta (deletion, cell growth assay) PMID:37787768
- pex14: pex14delta (deletion, cell growth assay) PMID:37787768
- pex19: pex19delta (deletion, cell growth assay) PMID:37787768
- pex3: pex3delta (deletion, cell growth assay) PMID:37787768
- pex5: pex5delta (deletion, cell growth assay) PMID:37787768
- pex6: pex6delta (deletion, cell growth assay) PMID:37787768
- pex8: pex8delta (deletion, cell growth assay) PMID:37787768
- pgl1 (6-phosphogluconolactonase): pgl1delta (deletion, cell growth assay) PMID:37787768
- pgp1: pgp1delta (deletion, cell growth assay) PMID:37787768
- phb1: phb1delta (deletion, cell growth assay) PMID:37787768
- php3: php3delta (deletion, cell growth assay) PMID:37787768
- pin1: pin1delta (deletion, cell growth assay) PMID:37787768
- plb1: plb1delta (deletion, cell growth assay) PMID:37787768
- plb3: plb3delta (deletion, cell growth assay) PMID:37787768
- pld1: pld1delta (deletion, cell growth assay) PMID:37787768
- pmp31: pmp31delta (deletion, cell growth assay) PMID:37787768
- png1: png1delta (deletion, cell growth assay) PMID:37787768
- png2: png2delta (deletion, cell growth assay) PMID:37787768
- pof12: pof12delta (deletion, cell growth assay) PMID:37787768
- pof15: pof15delta (deletion, cell growth assay) PMID:37787768
- pof3 (F-box protein Pof3): pof3delta (deletion, cell growth assay) PMID:37787768
- pos5: pos5delta (deletion, cell growth assay) PMID:37787768
- ppa2: ppa2delta (deletion, cell growth assay) PMID:37787768
- ppk14: ppk14delta (deletion, cell growth assay) PMID:37787768
- ppr1: ppr1delta (deletion, cell growth assay) PMID:37787768
- ppr10 (protein Ppr10): ppr10delta (deletion, cell growth assay) PMID:37787768
- ppr2: ppr2delta (deletion, cell growth assay) PMID:37787768
- ppr3: ppr3delta (deletion, cell growth assay) PMID:37787768
- ppr7: ppr7delta (deletion, cell growth assay) PMID:37787768
- prw1: prw1delta (deletion, cell growth assay) PMID:37787768
- prz1: prz1delta (deletion, cell growth assay) PMID:37787768
- psg1: psg1delta (deletion, cell growth assay) PMID:37787768
- pso2: pso2delta (deletion, cell growth assay) PMID:37787768
- ptc1: ptc1delta (deletion, cell growth assay) PMID:37787768
- pth3 (peptide release factor): pth3delta (deletion, cell growth assay) PMID:37787768
- pub1: pub1delta (deletion, cell growth assay) PMID:37787768
- puc1: puc1delta (deletion, cell growth assay) PMID:37787768
- pxl1 (paxillin-like protein Pxl1): pxl1delta (deletion, cell growth assay) PMID:37787768
- pyp1: pyp1delta (deletion, cell growth assay) PMID:37787768
- qcr2: qcr2delta (deletion, cell growth assay) PMID:37787768
- qcr6: qcr6delta (deletion, cell growth assay) PMID:37787768
- qcr8: qcr8delta (deletion, cell growth assay) PMID:37787768
- qcr9 (ubiquinol--cytochrome-c reductase subunit 9): qcr9delta (deletion, cell growth assay) PMID:37787768
- rad51: rad51delta (deletion, cell growth assay) PMID:37787768
- rad52: rad52delta (deletion, cell growth assay) PMID:37787768
- rbd1: rbd1delta (deletion, cell growth assay) PMID:37787768
- reb1: reb1delta (deletion, cell growth assay) PMID:37787768
- rec14: rec14delta (deletion, cell growth assay) PMID:37787768
- rep2: rep2delta (deletion, cell growth assay) PMID:37787768
- rex3: rex3delta (deletion, cell growth assay) PMID:37787768
- rga7 (Rho-type GTPase-activating protein Rga7): rga7delta (deletion, cell growth assay) PMID:37787768
- rkr1: rkr1delta (deletion, cell growth assay) PMID:37787768
- rmt1: rmt1delta (deletion, cell growth assay) PMID:37787768
- rnf170 (ubiquitin-protein ligase E3): rnf170delta (deletion, cell growth assay) PMID:37787768
- rpm2: rpm2delta (deletion, cell growth assay) PMID:37787768
- rps1202: rps1202delta (deletion, cell growth assay) PMID:37787768
- rps2201: rps2201delta (deletion, cell growth assay) PMID:37787768
- rps2302: rps2302delta (deletion, cell growth assay) PMID:37787768
- rqh1: rqh1delta (deletion, cell growth assay) PMID:37787768
- rrf1: rrf1delta (deletion, cell growth assay) PMID:37787768
- rrp1: rrp1delta (deletion, cell growth assay) PMID:37787768
- rrp8: rrp8delta (deletion, cell growth assay) PMID:37787768
- rsa1 (ribosome assembly protein): rsa1delta (deletion, cell growth assay) PMID:37787768
- rsc1 (RSC complex bromodomain subunit Rsc1): rsc1delta (deletion, cell growth assay) PMID:37787768
- rtf2 (DNA replication termination factor Rtf2): rtf2delta (deletion, cell growth assay) PMID:37787768
- rxt2 (Clr6 and Rpd3L histone deacetylase complex subunit Rxt2): rxt2delta (deletion, cell growth assay) PMID:37787768
- sal3 (karyopherin/importin beta family nuclear import signal receptor Sal3): sal3delta (deletion, cell growth assay) PMID:37787768
- sbh1: sbh1delta (deletion, cell growth assay) PMID:37787768
- sdh1: sdh1delta (deletion, cell growth assay) PMID:37787768
- sdh2 (succinate dehydrogenase iron-sulfur subunit protein): sdh2delta (deletion, cell growth assay) PMID:37787768
- sdh3 (succinate dehydrogenase cytochrome B subunit): sdh3delta (deletion, cell growth assay) PMID:37787768
- sec65: sec65delta (deletion, cell growth assay) PMID:37787768
- sec67: sec67delta (deletion, cell growth assay) PMID:37787768
- sft2: sft2delta (deletion, cell growth assay) PMID:37787768
- sgf73: sgf73delta (deletion, cell growth assay) PMID:37787768
- shd1: shd1delta (deletion, cell growth assay) PMID:37787768
- shm1: shm1delta (deletion, cell growth assay) PMID:37787768
- shy1: shy1delta (deletion, cell growth assay) PMID:37787768
- ski2: ski2delta (deletion, cell growth assay) PMID:37787768
- slc1: slc1delta (deletion, cell growth assay) PMID:37787768
- spe1: spe1delta (deletion, cell growth assay) PMID:37787768
- spo3 (sporulation protein Spo3): spo3delta (deletion, cell growth assay) PMID:37787768
- SPOM_SPAC10F6.14C: SPAC10F6.14cdelta (deletion, cell growth assay) PMID:37787768
- SPOM_SPAC17H9.06C: SPAC17H9.06cdelta (deletion, cell growth assay) PMID:37787768
- SPOM_SPAC186.07C: SPAC186.07cdelta (deletion, cell growth assay) PMID:37787768
- SPOM_SPAC1B3.20: SPAC1B3.20delta (deletion, cell growth assay) PMID:37787768
- SPOM_SPAC22F8.05: SPAC22F8.05delta (deletion, cell growth assay) PMID:37787768
- SPOM_SPAC26A3.11: SPAC26A3.11delta (deletion, cell growth assay) PMID:37787768
- SPOM_SPAC3G6.05: mpv17delta (deletion, cell growth assay) PMID:37787768
- SPOM_SPAC4G8.04: SPAC4G8.04delta (deletion, cell growth assay) PMID:37787768
- SPOM_SPAC4H3.03C: SPAC4H3.03cdelta (deletion, cell growth assay) PMID:37787768
- SPOM_SPAC5H10.07: SPAC5H10.07delta (deletion, cell growth assay) PMID:37787768
- SPOM_SPAC7D4.13C: SPAC7D4.13cdelta (deletion, cell growth assay) PMID:37787768
- SPOM_SPAC824.03C: SPAC824.03cdelta (deletion, cell growth assay) PMID:37787768
- SPOM_SPAPB17E12.14C: SPAPB17E12.14cdelta (deletion, cell growth assay) PMID:37787768
- SPOM_SPBC12C2.01C: SPBC12C2.01cdelta (deletion, cell growth assay) PMID:37787768
- SPOM_SPBC1778.09: SPBC1778.09delta (deletion, cell growth assay) PMID:37787768
- SPOM_SPBC17A3.05C: SPBC17A3.05cdelta (deletion, cell growth assay) PMID:37787768
- SPOM_SPBC17A3.06: SPBC17A3.06delta (deletion, cell growth assay) PMID:37787768
- SPOM_SPBC1861.05: SPBC1861.05delta (deletion, cell growth assay) PMID:37787768
- SPOM_SPBC18E5.10: SPBC18E5.10delta (deletion, cell growth assay) PMID:37787768
- SPOM_SPBC18E5.14C: SPBC18E5.14cdelta (deletion, cell growth assay) PMID:37787768
- SPOM_SPBC21B10.15: SPBC21B10.15delta (deletion, cell growth assay) PMID:37787768
- SPOM_SPBC365.16: SPBC365.16delta (deletion, cell growth assay) PMID:37787768
- SPOM_SPBC3E7.11C: SPBC3E7.11cdelta (deletion, cell growth assay) PMID:37787768
- SPOM_SPBP4H10.19C: cnx2delta (deletion, cell growth assay) PMID:37787768
- SPOM_SPCC1259.16: SPCC1259.16delta (deletion, cell growth assay) PMID:37787768
- SPOM_SPCC191.01: SPCC191.01delta (deletion, cell growth assay) PMID:37787768
- SPOM_SPCC297.05: SPCC297.05delta (deletion, cell growth assay) PMID:37787768
- SPOM_SPCC306.07C: SPCC306.07cdelta (deletion, cell growth assay) PMID:37787768
- SPOM_SPCC417.16: SPCC417.16delta (deletion, cell growth assay) PMID:37787768
- SPOM_SPCC794.03: SPCC794.03delta (deletion, cell growth assay) PMID:37787768
- spt2: spt2delta (deletion, cell growth assay) PMID:37787768
- srb11: srb11delta (deletion, cell growth assay) PMID:37787768
- sre2: sre2delta (deletion, cell growth assay) PMID:37787768
- srp40 (nucleocytoplasmic transport chaperone Srp40): srp40delta (deletion, cell growth assay) PMID:37787768
- ssn6: ssn6delta (deletion, cell growth assay) PMID:37787768
- ssp2: ssp2delta (deletion, cell growth assay) PMID:37787768
- ssr4: ssr4delta (deletion, cell growth assay) PMID:37787768
- sti1: sti1delta (deletion, cell growth assay) PMID:37787768
- sua1 (sulfate adenylyltransferase): sua1delta (deletion, cell growth assay) PMID:37787768
- sxa2: sxa2delta (deletion, cell growth assay) PMID:37787768
- tac1: tac1delta (deletion, cell growth assay) PMID:37787768
- tah18: tah18delta (deletion, cell growth assay) PMID:37787768
- tal1: tal1delta (deletion, cell growth assay) PMID:37787768
- tam6: dmo2delta (deletion, cell growth assay) PMID:37787768
- tdh1: tdh1delta (deletion, cell growth assay) PMID:37787768
- tea4: tea4delta (deletion, cell growth assay) PMID:37787768
- tim11: tim11delta (deletion, cell growth assay) PMID:37787768
- toe1: toe1delta (deletion, cell growth assay) PMID:37787768
- tom6: tom6delta (deletion, cell growth assay) PMID:37787768
- tom7 (mitochondrial TOM complex subunit Tom7): tom7delta (deletion, cell growth assay) PMID:37787768
- tor1: tor1delta (deletion, cell growth assay) PMID:37787768
- tps1: tps1delta (deletion, cell growth assay) PMID:37787768
- trx2: trx2delta (deletion, cell growth assay) PMID:37787768
- tup11: tup11delta (deletion, cell growth assay) PMID:37787768
- ubr1: ubr1delta (deletion, cell growth assay) PMID:37787768
- ubr11: ubr11delta (deletion, cell growth assay) PMID:37787768
- ura1: ura1delta (deletion, cell growth assay) PMID:37787768
- ura5: ura5delta (deletion, cell growth assay) PMID:37787768
- uri1: uri1delta (deletion, cell growth assay) PMID:37787768
- vas2: vas2delta (deletion, cell growth assay) PMID:37787768
- vps35: vps35delta (deletion, cell growth assay) PMID:37787768
- vps41: vps41delta (deletion, cell growth assay) PMID:37787768
- vps66: vps66delta (deletion, cell growth assay) PMID:37787768
- vps901: vps901delta (deletion, cell growth assay) PMID:37787768
- wbp4: wbp4delta (deletion, cell growth assay) PMID:37787768
- wis1: wis1delta (deletion, cell growth assay) PMID:37787768
- ymc1: ymc1delta (deletion, cell growth assay) PMID:37787768
- zip1: zip1delta (deletion, cell growth assay) PMID:37787768
- zrt1: zrt1delta (deletion, cell growth assay) PMID:37787768
- zta1: zta1delta (deletion, cell growth assay) PMID:37787768

Phenotype: decreased cell population growth on ethanol carbon source
A vegetative cell population growth phenotype in which cell growth is decreased relative to normal in a medium containing ethanol as the carbon source.
Identifier: FYPO:0009078
Synonyms: decreased vegetative cell growth on ethanol carbon source
Parent terms: is a decreased vegetative cell population growth
